Organism: Saccharomyces cerevisiae S288C
Source: Alliance of Genome Resources disease annotations
Evidence codes: IEA electronic annotation

Associated genes (4):
- COF1 (cofilin): marker via orthology, IEA based on Cfl1 (Rno)
- FKH1 (forkhead family transcription factor FKH1): implicated via orthology, IEA based on FOXC2 (Hsa)
- SMD1 (mRNA splicing protein SMD1): implicated via orthology, IEA based on SNRPD1 (Hsa), Snrpd1 (Rno)
- YLR001C (uncharacterized protein): marker via orthology, IEA based on Postn (Rno)

Further genes annotated to more specific terms (26):
NFI1, MYO5, SIZ1, CSC1, LTE1, TOR2, RHO1, CNA1, MHT1, CMP2, PTP3, SST2, SME1, MYO1, LAS17, HOG1, SYM1, TOR1, CDC28, MET13, MET12, MYO3, CYB5, DUG1, ARP3,
SEC6

Disease: nephritis
A kidney disease that is characterized by an inflammation of the kidneys.
Identifier: DOID:10952
Synonyms: nephritides
Parent terms: is a kidney disease; is a Inflammation
Child terms with annotated genes: lupus nephritis (1); interstitial nephritis (1); Alport syndrome (2); pyelitis (1); glomerulonephritis (23)
